GO term: one-carbon metabolic process
Species: Candida parapsilosis CDC317
Database: Gene Ontology annotations
Description: The chemical reactions and pathways involving the transfer of one-carbon units in various oxidation states.
Identifier: GO:0006730
Synonyms: one carbon metabolic process; one carbon metabolism; one-carbon metabolism; one-carbon transfer metabolic process; one-carbon transfer metabolism
Parent terms: is a small molecule metabolic process
Child terms with annotated genes: tetrahydrofolate interconversion (2)
Aspect: biological process
Evidence codes: IEA electronic annotation

Genes annotated directly (1):
- MIS11 (trifunctional formate-tetrahydrofolate ligase/methenyltetrahydrofolate cyclohydrolase/methylenetetrahydrofolate dehydrogenase): acts upstream of or within, IEA

Further genes annotated to more specific terms (2):
- SHM1 (glycine hydroxymethyltransferase)
- SHM2 (glycine hydroxymethyltransferase)
